barr body
Homo sapiens, Harmonizome dataset COMPARTMENTS Text-mining Protein Localization Evidence Scores

A structure found in a female mammalian cell containing an unpaired X chromosome that has become densely heterochromatic, silenced and localized at the nuclear periphery. (Gene Ontology, GO_0001740)

Set type: cellular component
Association: protein-cellular component associations from automated text-mining of biomedical literature
Measurement: association by text-mining

Genes (34):
H2AB2 ECEL1 SAP30 MACROH2A2 MACROH2A1 SATB2 H2AC20 H2AC18 H2AC19 H2AC7 H2AC12 H2AC17 H2AC14 H2AJ H2AC11 H2AC4 H2AC8 H2AZ2 H2AB1 SRY SATB1 HNRNPU PTER DYRK1A FMR1
SERPINA6 HPRT1 ACKR1 OGT HLA-DRB1 CTCF XRCC6 G6PD SHBG
